Organism: Caenorhabditis elegans
Source: WormEnrichr library Coexpression Predicted GO Biological Process 2018
Set type: genes predicted for the term from their co-expression with genes already linked to it

Genes (127):
- lin-66 (GATA-type domain-containing protein)
- iff-2 (Eukaryotic translation initiation factor 5A-2)
- syd-2 (Liprin-alpha)
- unc-112 (Protein unc-112)
- C56G2.4 (uncharacterized protein)
- unc-129 (BMP-like protein unc-129)
- ldb-1 (LIM domain-binding protein 1;LIM interaction domain-containing protein)
- sucl-1 (Succinate--CoA ligase)
- cog-1 (Homeobox domain-containing protein)
- mec-6 (Mechanosensory abnormality protein 6)
- tmd-2 (Tropomodulin)
- eya-1 (Protein phosphatase eya-1)
- dct-1 (NIP3 homolog)
- apl-1 (Amyloid-beta-like protein)
- mig-15 (Serine/threonine-protein kinase mig-15)
- vab-23 (C4H2-type domain-containing protein)
- C56E6.2 (Ras-related protein Rab-21)
- ceh-22 (Homeobox domain-containing protein;Homeobox protein ceh-22)
- mec-8 (RRM domain-containing protein)
- exc-4 (Chloride intracellular channel exc-4)
- nsy-1 (Mitogen-activated protein kinase kinase kinase nsy-1;mitogen-activated protein kinase kinase kinase)
- toca-1 (Transducer of Cdc42-dependent actin assembly protein 1 homolog)
- elt-6 (Transcription factor elt-6)
- dhcr-7 (7-dehydrocholesterol reductase)
- cst-1 (Serine/threonine-protein kinase cst-1 37kDa subunit)
- syg-2 (Nephrin;Synaptogenesis protein syg-2)
- gei-4 (BZIP domain-containing protein)
- cpd-2 (Peptidase M14 domain-containing protein)
- vab-3 (Paired box protein 6 homolog)
- elt-3 (Transcription factor elt-3)
- F14B4.1 (EGF-like domain-containing protein)
- mps-2 (MiRP K channel accessory Subunit)
- fox-1 (Sex determination protein fox-1)
- daf-19 (RFX-like transcription factor daf-19)
- zag-1 (Zinc finger E-box-binding homeobox protein zag-1)
- mig-10 (Abnormal cell migration protein 10)
- jmjd-3.1 (JmjC domain-containing protein;Lysine-specific demethylase jmjd-3.1)
- pmk-1 (Mitogen-activated protein kinase pmk-1)
- R03E9.2 (Glycosyl hydrolase family 63 C-terminal domain-containing protein)
- asd-2 (K Homology domain-containing protein;RNA-binding protein asd-2)
- aqp-2 (Aquaporin-9)
- hlb-1 (Liprin-beta homolog)
- C17H11.6 (RBR-type E3 ubiquitin transferase)
- sup-12 (RRM domain-containing protein)
- epg-9 (Autophagy-related protein 101)
- lin-39 (Homeobox protein lin-39)
- mig-13 (Abnormal cell migration protein 13)
- marc-4 (RING-CH-type domain-containing protein)
- sup-37 (C2H2-type domain-containing protein)
- efn-2 (Ephrin RBD domain-containing protein)
- nsy-4 (Clc-like protein)
- gldi-4 (ZZ-type domain-containing protein)
- mig-2 (Ras-related C3 botulinum toxin substrate 1;Signal recognition particle protein)
- unc-130 (Forkhead box protein unc-130)
- nab-1 (Neurabin-1)
- atf-2 (Transcription factor atf-2)
- unc-6 (Netrin unc-6)
- tlp-1 (Zinc finger protein tlp-1)
- kal-1 (WAP-type 'four-disulfide core)
- sox-2 (HMG box domain-containing protein;Transcription factor sox-2)
- cfz-2 (Frizzled-2)
- copz-1 (putative coatomer subunit zeta)
- ptrn-1 (Patronin (microtubule-binding protein) homolog)
- pix-1 (SH3 domain-containing protein)
- ergi-3 (Endoplasmic reticulum-Golgi intermediate compartment protein 3)
- casc-3 (Protein CASC3)
- cwn-2 (Protein Wnt-2)
- sdn-1 (Syndecan;putative syndecan)
- plr-1 (putative E3 ubiquitin-protein ligase plr-1)
- ceh-27 (Homeobox domain-containing protein)
- dpy-27 (Chromosome condensation protein dpy-27)
- gldi-7 (Sodium/potassium-transporting ATPase subunit beta-1-interacting protein)
- lit-1 (Serine/threonine kinase NLK)
- egl-30 (Guanine nucleotide-binding protein subunit alpha)
- pptr-1 (Serine/threonine-protein phosphatase 2A regulatory subunit pptr-1)
- ceh-37 (Homeobox domain-containing protein;Homeobox protein ceh-37)
- flwr-1 (Calcium channel flower)
- let-60 (Ras protein let-60)
- eat-16 (RGS domain-containing protein;Regulator of G-protein signaling 7)
- hrpa-2 (RRM domain-containing protein)
- flh-2 (FLYWCH transcription factor 2)
- rrc-1 (GTPase-activating protein rrc-1)
- grdn-1 (Girdin homolog)
- arf-1 (ADP-ribosylation factor 1-like 2)
- ebax-1 (SWIM-type domain-containing protein)
- arx-6 (putative actin-related protein 2/3 complex subunit 4)
- frm-2 (Moesin/ezrin/radixin homolog 1)
- hmg-1.1 (HMG box domain-containing protein)
- ceh-13 (Homeobox protein ceh-13)
- lrch-1 (Calponin-homology (CH) domain-containing protein)
- goa-1 (Guanine nucleotide-binding protein G(o) subunit alpha)
- dsh-1 (DiSHevelled related)
- pmk-3 (Mitogen-activated protein kinase pmk-3;mitogen-activated protein kinase)
- sfrp-1 (NTR domain-containing protein;Secreted frizzled-related protein 1;Secreted frizzled-related protein 5-like)
- madd-2 (E3 ubiquitin-protein ligase TRIM9)
- unc-97 (LIM domain-containing protein unc-97)
- exc-9 (Cysteine-rich protein 1)
- pros-1 (Homeobox protein prospero homolog 1)
- unc-5 (Netrin receptor unc-5)
- pha-4 (Defective pharyngeal development protein 4)
- cki-1 (Cyclin-dependent kinase inhibitor 1)
- rhgf-2 (DH domain-containing protein)
- twf-2 (Twinfilin)
- unc-115 (Actin-binding lim zn-finger protein limatin involved in axon guidance)
- ain-1 (ALG-1 INteracting protein)
- fkb-1 (peptidylprolyl isomerase)
- apb-1 (AP complex subunit beta)
- tbx-2 (T-box protein 2)
- ergi-1 (Endoplasmic reticulum-Golgi intermediate compartment protein 1)
- his-71 (Histone H3.3 type 1)
- dpy-10 (Cuticle collagen dpy-10)
- ags-3 (Activator of G protein signaling;TPR_REGION domain-containing protein;Tetratricopeptide repeat protein 28)
- hbl-1 (C2H2-type domain-containing protein;Hunchback-like protein)
- ceh-20 (Homeobox protein ceh-20)
- unc-62 (Homeobox protein unc-62)
- let-607 (CREB-H transcription factor homolog let-607)
- alg-1 (Protein argonaute-1)
- ftt-2 (14-3-3 domain-containing protein;14-3-3-like protein 2)
- hmg-1.2 (High mobility group protein 1.2)
- sym-2 (RNA-binding protein sym-2;RRM domain-containing protein)
- lsy-2 (Zinc finger protein lsy-2)
- ceh-16 (Homeobox protein engrailed-like ceh-16)
- let-19 (Mediator of RNA polymerase II transcription subunit 13)
- puf-9 (PUM-HD domain-containing protein)
- rabr-1 (RAB family)
- ceh-34 (Homeobox protein ceh-34)
- epc-1 (Enhancer of polycomb-like protein)

Gene set: mesodermal cell fate specification (GO:0007501)
